Organism: Homo sapiens
Source: ChEA3 tissue library, prostate
Content: genes co-expressed with the factor in samples of this tissue

Co-expressed genes (300):
COL15A1, PDGFRB, PRELP, ANGPTL2, SULF1, EFEMP2, SFRP4, COL3A1, ADAMTS2, CSF1R, SLCO2B1, ENG, STAB1, PLXND1, GSN, ADGRA2, CD248, COL8A1, LIMS2, AQP1, CD74, SFRP2, ELN, SPARC, LAMA4,
SMOC2, COL10A1, NXPH3, ACTA2, THBS2, RASSF4, BGN, ECM2, ARHGEF17, SVEP1, ADAMTSL2, SSC5D, COL14A1, SYNPO, ADCY5, EMILIN1, SLIT3, FBLN5, BOC, PRRX1, SERPING1, PCOLCE, CLIP3, COL16A1, TPM2,
DAB2, PLPP7, HLA-DPB1, TAGLN, IRAG1, LRRC32, ADAM33, GABBR1, RBPMS, FGFR1, CCDC3, MMP2, PODN, C1S, TNS1, ITGA11, SH2D3C, MOXD1, WIPF1, CBX7, HLA-DPA1, ASPN, TIMP2, VEGFB, ESR1,
PCDH12, MS4A6A, SOD3, FBXL7, FBLN1, HLA-DRA, KANK2, ZNF423, COL1A2, MATN2, CNN1, ISLR, SPDYE19P, TNS2, PNMA8B, PAMR1, MGP, CCN2, CD14, NTRK2, TCF21, TIMP3, ANTXR1, FZD7, ENTPD1,
DAAM2, WFDC1, A2M, CD34, CCDC80, LTBP4, SPARCL1, MFAP4, CXCL12, MASP1, RP11-252I14.1, RASGRP2, TTLL3, COL6A3, EDNRA, C1R, HLA-DMA, NFASC, MSR1, DENND2B, TRANK1, GAL3ST3, COL21A1, SPEG, PCDH10,
PRRX2, GGT5, MRGPRF, RFTN1, ACTG2, TSPAN18, SNED1, HLA-DOA, DCN, FNDC1, RP1-281H8.3, RP11-89B16.2, RP11-383J24.2, JAM2, HGSNAT, OCM, PHB1P7, ADD1, GIMAP3P, RASL12, AOC3, COL5A1, CSRP1, MMRN2, TRBJ2-7,
ADAMTS10, TRBV23-1, FAIM2, ZBTB4, SLC46A2, TRPC2, LSP1, CPXM2, TNXB, GGTA1P, NRP2, LRP1, OR10AH1P, HMHB1, RP11-641C17.3, KCNMB1, FIBIN, RP3-455E7.1, PPP1R14BP5, GDF6, LCN1, LCE2C, GDF2, RNASET2, PID1,
CTD-2197M16.1, NLRP1, RP11-1134I14.6, RP3-492P14.2, RP11-47A17.2, MYO15B, RP11-307I2.1, AC012362.3, COL1A1, AC005154.8, OR2AT1P, FILIP1L, COL4A2, CRY2, ATG16L2, AC034198.7, OR52K1, SCGB2A2, LDLRAD4, MPEG1, RP11-249L12.1, ITGA7, MEIS1, SOD1P3, RP3-344J20.1,
COMP, FERMT3, COL27A1, UBA52P5, PLXDC1, AKNA, DACT1, CHST1, RNF152P1, GAS2L1P2, RP11-844G16.1, CYBRD1, LY6H, MS4A4A, UBA7, FAM193B, CMAHP, MYO1F, OPN4, ITGA9, RPL23AP15, OR9Q1, RP11-374M1.9, LCAT, AC104650.1,
PTGIS, PARVA, CSDC2, MYLK, NLGN3, MTCO1P4, PRRT2, KRTAP5-9, COL8A2, IGFBP4, CLPS, MAN2B2, RP11-369K16.1, LCP2, SORBS3, RP11-276H19.4, ROR2, HLA-DMB, PALLD, APLNR, AC006483.5, HIC1, CRTAC1, KIAA1755, RP1-200G19.1,
DKK3, TEAD3, CTDSP1, FNBP1, OGN, GIMAP6, HSPB6, GOLGA2P1, IQSEC1, ZCCHC24, NR2F2, DMPK, ITIH5, TNXA, FBXW4, IGFBP7, NR2F1, PCDHGC3, NISCH, FGD5, SLC8A1, LMCD1, FCGRT, ACACB, STING1,
TMEM130, GTF2IRD2B, STAT6, TSGA10IP, SH3PXD2A, NPPB, LFNG, LTBP3, BTN3A1, ACCS, CBLIF, AC104304.4, SLCO6A1, PDLIM7, RAMP3, FGD2, RP11-507K13.6, ADCY4, SYNE1, AMT, TGFB1I1, ITGA1, TMEM176A, MYL9, ITPKB

Transcription factor: AEBP1 (AE binding protein 1)
